HEL
Homo sapiens, Harmonizome dataset Sanger Dependency Map Cancer Cell Line Proteomics

Link: https://cellmodelpassports.sanger.ac.uk/passports/SIDM00594
Set type: cell line
Association: gene-cell line associations by differential expression of genes across cell lines
Measurement: protein expression by mass spectrometry

Higher abundance (100):
- ABCC4 (ATP binding cassette subfamily C member 4 (PEL blood group))
- ACADM (acyl-CoA dehydrogenase medium chain)
- ACIN1 (apoptotic chromatin condensation inducer 1)
- ACSM3 (acyl-CoA synthetase medium chain family member 3)
- AK2 (adenylate kinase 2)
- AK3 (adenylate kinase 3)
- AKAP8 (A-kinase anchoring protein 8)
- AKAP8L (A-kinase anchoring protein 8 like)
- AMPD2 (adenosine monophosphate deaminase 2)
- ARHGEF2 (Rho/Rac guanine nucleotide exchange factor 2)
- ARVCF (ARVCF delta catenin family member)
- ASH2L (ASH2 like, histone lysine methyltransferase complex subunit)
- ATP2B1 (ATPase plasma membrane Ca2+ transporting 1)
- BIN2 (bridging integrator 2)
- BSDC1 (BSD domain containing 1)
- CA1 (carbonic anhydrase 1)
- CCDC33 (coiled-coil domain containing 33)
- CD84 (CD84 molecule)
- CENPC (centromere protein C)
- CHST9 (carbohydrate sulfotransferase 9)
- CMPK2 (cytidine/uridine monophosphate kinase 2)
- CNRIP1 (cannabinoid receptor interacting protein 1)
- COIL (coilin)
- CPSF1 (cleavage and polyadenylation specific factor 1)
- CYFIP2 (cytoplasmic FMR1 interacting protein 2)
- CYP11A1 (cytochrome P450 family 11 subfamily A member 1)
- DIAPH1 (diaphanous related formin 1)
- DKC1 (dyskerin pseudouridine synthase 1)
- DMTN (dematin actin binding protein)
- DYNC1LI2 (dynein cytoplasmic 1 light intermediate chain 2)
- ENGASE (endo-beta-N-acetylglucosaminidase)
- ESAM (endothelial cell adhesion molecule)
- ETV6 (ETS variant transcription factor 6)
- FAH (fumarylacetoacetate hydrolase)
- FERMT3 (FERM domain containing kindlin 3)
- FKBP11 (FKBP prolyl isomerase 11)
- FXN (frataxin)
- GAR1 (GAR1 ribonucleoprotein)
- GART (phosphoribosylglycinamide formyltransferase, phosphoribosylglycinamide synthetase, phosphoribosylaminoimidazole synthetase)
- GINS3 (GINS complex subunit 3)
- GPATCH1 (G-patch domain containing 1)
- GSS (glutathione synthetase)
- HLA-E (major histocompatibility complex, class I, E)
- HSP90AA4P (heat shock protein 90 alpha family class A member 4, pseudogene)
- HTRA2 (HtrA serine peptidase 2)
- IFT88 (intraflagellar transport 88)
- ITGA2B (integrin subunit alpha 2b)
- KLHL7 (kelch like family member 7)
- KRI1 (KRI1 homolog)
- LYN (LYN proto-oncogene, Src family tyrosine kinase)
- MAN2A1 (mannosidase alpha class 2A member 1)
- MAX (MYC associated transcriptional regulator X)
- MESTP4 (mesoderm specific transcript pseudogene 4)
- MGST2 (microsomal glutathione S-transferase 2)
- MPP1 (MAGUK p55 scaffold protein 1)
- MYL4 (myosin light chain 4)
- NHP2 (NHP2 ribonucleoprotein)
- NOLC1 (nucleolar and coiled-body phosphoprotein 1)
- PEPD (peptidase D)
- PHF2 (PHD finger protein 2)
- PIP4K2A (phosphatidylinositol-5-phosphate 4-kinase type 2 alpha)
- PIP5K1C (phosphatidylinositol-4-phosphate 5-kinase type 1 gamma)
- PKN1 (protein kinase N1)
- PLEK (pleckstrin)
- PLGRKT (plasminogen receptor with a C-terminal lysine)
- PLRG1 (pleiotropic regulator 1)
- POLR2D (RNA polymerase II subunit D)
- PPIF (peptidylprolyl isomerase F)
- PSIP1 (PC4 and SRSF1 interacting protein 1)
- PSPC1 (paraspeckle component 1)
- PSTPIP2 (proline-serine-threonine phosphatase interacting protein 2)
- RAB27B (RAB27B, member RAS oncogene family)
- RAB6B (RAB6B, member RAS oncogene family)
- RAVER1 (ribonucleoprotein, PTB binding 1)
- RBPMS2 (RNA binding protein, mRNA processing factor 2)
- RCC1 (regulator of chromosome condensation 1)
- RHOG (ras homolog family member G)
- RNASEL (ribonuclease L)
- RTN1 (reticulon 1)
- RUNX1 (RUNX family transcription factor 1)
- SARDH (sarcosine dehydrogenase)
- SCML2 (Scm polycomb group protein like 2)
- SH3BGRL3 (SH3 domain binding glutamate rich protein like 3)
- SMARCAL1 (SNF2 related chromatin remodeling annealing helicase 1)
- SON (SON DNA and RNA binding protein)
- STRN (striatin)
- THOC6 (THO complex subunit 6)
- THOC7 (THO complex subunit 7)
- TLK1 (tousled like kinase 1)
- TOE1 (target of EGR1, exonuclease)
- TWF2 (twinfilin actin binding protein 2)
- UBR4 (ubiquitin protein ligase E3 component n-recognin 4)
- UROD (uroporphyrinogen decarboxylase)
- UROS (uroporphyrinogen III synthase)
- VASP (vasodilator stimulated phosphoprotein)
- VGF (VGF nerve growth factor inducible)
- WDR37 (WD repeat domain 37)
- WDR46 (WD repeat domain 46)
- YOD1 (YOD1 deubiquitinase)
- ZNF512 (zinc finger protein 512)

Lower abundance (95):
- ABCF2 (ATP binding cassette subfamily F member 2)
- ACBD3 (acyl-CoA binding domain containing 3)
- ADD1 (adducin 1)
- AK1 (adenylate kinase 1)
- ARMCX4 (armadillo repeat containing X-linked 4)
- ASF1B (anti-silencing function 1B histone chaperone)
- BST1 (bone marrow stromal cell antigen 1)
- BTAF1 (B-TFIID TATA-box binding protein associated factor 1)
- CALHM2 (calcium homeostasis modulator family member 2)
- CCNB2 (cyclin B2)
- CFTR (CF transmembrane conductance regulator)
- CHD1 (chromodomain helicase DNA binding protein 1)
- CIT (citron rho-interacting serine/threonine kinase)
- CLK3 (CDC like kinase 3)
- CNOT6L (CCR4-NOT transcription complex subunit 6 like)
- COG5 (component of oligomeric golgi complex 5)
- COMMD6 (COMM domain containing 6)
- CPD (carboxypeptidase D)
- CROCC (ciliary rootlet coiled-coil, rootletin)
- CTH (cystathionine gamma-lyase)
- CTNNA1 (catenin alpha 1)
- DCP1B (decapping mRNA 1B)
- DIMT1 (DIM1 rRNA methyltransferase and ribosome maturation factor)
- DNAJB12 (DnaJ heat shock protein family (Hsp40) member B12)
- DNAJC21 (DnaJ heat shock protein family (Hsp40) member C21)
- EMC8 (ER membrane protein complex subunit 8)
- EZR (ezrin)
- FAR1 (fatty acyl-CoA reductase 1)
- FKBP9 (FKBP prolyl isomerase 9)
- FUCA2 (alpha-L-fucosidase 2)
- GCC2 (GRIP and coiled-coil domain containing 2)
- GFER (growth factor, augmenter of liver regeneration)
- GLT8D1 (glycosyltransferase 8 domain containing 1)
- GOLM1 (golgi membrane protein 1)
- GSKIP (GSK3B interacting protein)
- GSTM1 (glutathione S-transferase mu 1)
- HEXB (hexosaminidase subunit beta)
- ISCA2 (iron-sulfur cluster assembly 2)
- ITPR3 (inositol 1,4,5-trisphosphate receptor type 3)
- LNPEP (leucyl and cystinyl aminopeptidase)
- LOC100131795
- MAPK9 (mitogen-activated protein kinase 9)
- MARCKS (myristoylated alanine rich protein kinase C substrate)
- MASTL (microtubule associated serine/threonine kinase like)
- MED1 (mediator complex subunit 1)
- MED10 (mediator complex subunit 10)
- MPRIP (myosin phosphatase Rho interacting protein)
- MTA3 (metastasis associated 1 family member 3)
- MYL6 (myosin light chain 6)
- MYO6 (myosin VI)
- MZT2B (mitotic spindle organizing protein 2B)
- NOA1 (nitric oxide associated 1)
- NT5DC3 (5'-nucleotidase domain containing 3)
- NUDT1 (nudix hydrolase 1)
- OA25
- OCRL (OCRL inositol polyphosphate-5-phosphatase)
- PACSIN3 (protein kinase C and casein kinase substrate in neurons 3)
- PCIF1 (phosphorylated CTD interacting factor 1)
- PDIA4 (protein disulfide isomerase family A member 4)
- PIGBOS1 (PIGB opposite strand 1)
- PMM2 (phosphomannomutase 2)
- POLR2G (RNA polymerase II subunit G)
- POR (cytochrome p450 oxidoreductase)
- PPP2R5C (protein phosphatase 2 regulatory subunit B'gamma)
- PTGFRN (prostaglandin F2 receptor inhibitor)
- RAB13 (RAB13, member RAS oncogene family)
- RAP2B (RAP2B, member of RAS oncogene family)
- SBF1 (SET binding factor 1)
- SDF2L1 (stromal cell derived factor 2 like 1)
- SDF4 (stromal cell derived factor 4)
- SEMA3D (semaphorin 3D)
- SLC23A3 (solute carrier family 23 member 3)
- SLC25A46 (solute carrier family 25 member 46)
- SNTB2 (syntrophin beta 2)
- SOX21 (SRY-box transcription factor 21)
- SPTAN1 (spectrin alpha, non-erythrocytic 1)
- SPTBN1 (spectrin beta, non-erythrocytic 1)
- STUB1 (STIP1 homology and U-box containing protein 1)
- SUN1 (Sad1 and UNC84 domain containing 1)
- SVIP (small VCP interacting protein)
- SYNE1 (spectrin repeat containing nuclear envelope protein 1)
- SYNE2 (spectrin repeat containing nuclear envelope protein 2)
- TECPR1 (tectonin beta-propeller repeat containing 1)
- TMED10 (transmembrane p24 trafficking protein 10)
- TMED2 (transmembrane p24 trafficking protein 2)
- TMED4 (transmembrane p24 trafficking protein 4)
- TRIM26 (tripartite motif containing 26)
- TWF1 (twinfilin actin binding protein 1)
- UBE4B (ubiquitination factor E4B)
- VAPB (VAMP associated protein B and C)
- VTI1B (vesicle transport through interaction with t-SNAREs 1B)
- YIPF4 (Yip1 domain family member 4)
- YPEL5 (yippee like 5)
- ZC3H7B (zinc finger CCCH-type containing 7B)
- ZNF121 (zinc finger protein 121)
